Kinase: ALK (ALK receptor tyrosine kinase)
Species: Homo sapiens
Database: KEA3, PhosphoSitePlus 2021 library
Content: substrates from PhosphoSitePlus

Substrates (9):
- SFPQ (splicing factor proline and glutamine rich)
- STAT3 (signal transducer and activator of transcription 3)
- ATIC (5-aminoimidazole-4-carboxamide ribonucleotide formyltransferase/IMP cyclohydrolase)
- ALK (ALK receptor tyrosine kinase)
- VASP (vasodilator stimulated phosphoprotein)
- GRB2 (growth factor receptor bound protein 2)
- SRCIN1 (SRC kinase signaling inhibitor 1)
- ELP3 (elongator acetyltransferase complex subunit 3)
- PTPN11 (protein tyrosine phosphatase non-receptor type 11)
